Organism: Xenopus laevis
Source: Gene Ontology annotations
Aspect: cellular component
Evidence codes: IC inferred by curator; IDA direct assay; IEA electronic annotation; ISA sequence alignment; ISS sequence or structural similarity; NAS non-traceable author statement; TAS traceable author statement

Genes annotated directly (31):
- dhh.L (desert hedgehog L homeolog): is active in, ISS | located in, IEA
- cxcl12.L (C-X-C motif chemokine ligand 12 L homeolog): is active in, ISS | located in, IEA
- itln1.L (intelectin 1 L homeolog): located in, IDA PMID:15537792; IEA
- tsku.S (tsukushi, small leucine rich proteoglycan S homeolog): located in, ISS
- fzd3.L (frizzled class receptor 3 L homeolog): is active in, IC PMID:28427856
- fgf9.S (fibroblast growth factor 9 S homeolog): located in, IEA; ISA PMID:16219985
- gdf3.S (growth differentiation factor 3 S homeolog): located in, NAS PMID:10068640; IDA PMID:11256621; IDA PMID:12070085; IEA
- igf3.L (insulin-like growth factor 3 L homeolog): located in, NAS PMID:11709186; IEA
- xenoxin1.L (xenoxin 1 L homeolog): located in, IDA PMID:8393864; IEA
- ttr.L (transthyretin L homeolog): located in, IDA PMID:11080066; IEA
- nodal2.L (nodal homolog 2 L homeolog): located in, IDA PMID:15530392; NAS PMID:8582278; IEA
- pnhd.L (pinhead L homeolog): is active in, IDA PMID:32859582
- frzb.S (frizzled related protein S homeolog): located in, IDA PMID:19906850; IEA
- dhh.S (desert hedgehog S homeolog): is active in, ISS | located in, IEA
- chrd.S (chordin, gene 1 S homeolog): located in, NAS PMID:8001117; IEA
- cer1.S (cerberus 1, DAN family BMP antagonist S homeolog): located in, IDA PMID:10067895; NAS PMID:8757128; TAS; ISS; 1 more
- igfbp5.L (insulin like growth factor binding protein 5 L homeolog): located in, IDA PMID:11709186; IEA
- fzd7.L (frizzled class receptor 7 L homeolog): is active in, IC PMID:28427856
- wnt8a.L (Wnt family member 8A L homeolog): colocalizes with, IDA PMID:19906850 | located in, TAS; IEA
- wnt4.L (Wnt family member 4 L homeolog): located in, IDA PMID:19223472; IEA
- wnt11b.L (wingless-type MMTV integration site family, member 11B L homeolog): colocalizes with, IDA PMID:19906850 | located in, IDA PMID:18927149; IDA PMID:19747829; IEA; ISS
- igf2.S (insulin like growth factor 2 S homeolog): located in, NAS PMID:11709186; IEA
- grem1.L (gremlin 1, DAN family BMP antagonist L homeolog): located in, IDA PMID:9660951; IEA | is active in, IDA PMID:9660951
- wnt11.L (Wnt family member 11 L homeolog): located in, IEA | is active in, IC PMID:28427856
- nodal1.L (nodal homolog 1 L homeolog): located in, NAS PMID:8582278; TAS; IEA
- ag1.S (anterior gradient 1 S homeolog): located in, IDA PMID:9533957; IEA
- shh.L (sonic hedgehog L homeolog): located in, ISS
- sdc4.L (syndecan 4 L homeolog): is active in, IC PMID:28427856
- loxl2.L (lysyl oxidase like 2 L homeolog): located in, ISS
- wnt11.S (Wnt family member 11 S homeolog): located in, IDA PMID:18942153; TAS; IEA
- nbl1.L (NBL1, DAN family BMP antagonist L homeolog): located in, IDA PMID:9660951; IEA

Genes annotated directly: located in, IEA (1044):
a2m.S, a2ml3a.L, abcb6.L, abhd15.L, abhd15.S, ace2.L, ace2.S, ache.L, ache.S, ada2.S, adamtsl4.L, adamtsl4.S, adamtsl5b.L, adamtsl5b.S, adcyap1.L, adcyap1.S, adgrb2.L, adgrg1.L, adgrl4.S, adipoq.L, adipoq.S, adm.L, adm.S, adm2.L, adm2.S,
admp.L, admp.S, admp2.L, aggf1.L, aggf1.S, agrn.S, agrp.L, agrp.S, alb.L, alb.S, alkal1.L, alkal2.L, alkal2.S, ambp.L, amh.S, angpt1.L, angpt1.S, angpt2.L, angpt2.S, angptl1.L, angptl1.S, angptl2.L, angptl2.S, angptl4.S, angptl5.L,
angptl6.L, angptl6.S, angptl7.L, angptl7.S, anos1.L, anos1.S, apcs.L, apln.S, apoa1.L, apoa1.S, apoa4.L, apoa4.S, apoa5.L, apoa5.S, apob.L, apob.S, apoc1.L, apoc2.L, apoe.S, apoh.L, apold1.L, apold1.S, apom.L, artn.L, artn.S,
asah1.L, atp2b1.L, avd.2.L, avp.L, avp.S, b2m.S, b3gat1.S, bag6.L, bag6.S, bche.L, bdnf.L, bdnf.S, bglap.S, bglap2.S, bmp1.L, bmp1.S, bmp10.L, bmp10.S, bmp15.L, bmp2.L, bmp2.S, bmp3.L, bmp3.S, bmp4.L, bmp4.S,
bmp5.L, bmp6.L, bmp6.S, bmp7.2.L, bmp7.2.S, bmp7.L, bmp7.S, bmper.L, bpi.4.L, bpi.L, bpi5.L, btbd17.S, btc.L, btc.S, c1qa.L, c1qb.L, c1qbp.L, c1qbp.S, c1qc.L, c1ql1.L, c1ql1.S, c1ql2.L, c1ql2.S, c1ql4.L, c1ql4.S,
c1qtnf12.S, c1qtnf2.L, c1qtnf4.L, c1qtnf4.S, c1qtnf7.L, c1qtnf8.L, c1qtnf8.S, c1r.L, c1s.L, c2.L, c3.L, c4a.L, c5h6orf120.L, c5h6orf120.S, c6.2.L, c6.L, c7.S, c8a.L, c8b.L, c8g.S, c9.L, ca6.L, calu.L, calu.S, camp.L,
cartpt.L, cartptl.L, cartptl.S, cbln1.L, cbln1.S, cbln2.L, cbln2.S, cbln4.L, cbln4.S, ccdc126.S, cck.L, cck.S, ccl20.L, ccl4.L, ccl5.L, ccn1.L, ccn1.S, ccn1l.L, ccn1l.S, ccn2.L, ccn3.L, ccn3.S, ccn4.L, ccn5.L, ccn5.S,
cd40lg.L, cd44.L, cd44.S, cd63.L, cd63.S, cd74.L, cd74.S, cd9.S, cdnf.L, cel.2.L, cel.2.S, cel.L, cel.S, cela1.2.L, cela1.4.L, cela1.5.L, cela1.L, cela1.S, cela2al.L, cela3a.S, cemip.L, cemip.S, cetp.L, cfb.L, cfb.S,
cfi.L, cfi.S, cfp.L, cga.L, cga.S, chga.L, chga.S, chgb.L, chgb.S, chid1.L, chit1.S, chrd.L, ciroz.L, clcf1.L, clcf1.S, clec11a.L, clec3a.L, clu.L, coch.L, col10a1.S, col1a1.L, col1a2.L, col26a1.S, col3a1.S, col5a1.S,
col5a3.S, col8a1.L, col8a1.S, col8a2.L, col8a2.S, colec10.S, comp.S, corin.L, corin.S, cpa1.L, cpa1.S, cpb1.S, cpb2.L, cpb2.S, cpe.L, cpe.S, cpn1.S, cpxm1.L, cpxm2.L, cpxm2.S, creg1.L, creg2.L, creld2.L, creld2.S, crh.L,
crh.S, crhbp.L, crhbp.S, crim1.L, crim1.S, crisp1.10.L, crisp1.3.L, crisp1.3.S, crisp1.5.S, crisp1.7.L, crisp1.7.S, crisp1.8.L, crisp1.L, crispld1.L, crispld1.S, crispld2.L, crispld2.S, crlf1.L, crlf1.S, crp.4.L, crp.L, csf3.L, csf3.S, ctrb1.L, cxcl10.L,
cxcl10.S, cxcl12.S, cxcl13.L, cxcl14.L, cxcl2.S, cxcl8a.2.L, cxcl8a.2.S, cxcl8a.L, cxcl8a.S, cxcl8b.2.L, cxcl8b.S, dag1.L, dag1.S, dand5.L, dand5.S, dao.L, dhrsx.L, dipk2a.L, dipk2a.S, dkk1.L, dkk1.S, dkk2.L, dkk2.S, dkk3.S, dpp4.S,
dpt.L, dpt.S, draxin.L, draxin.S, ecrg4.L, eda.L, eda.S, edn1.L, edn1.S, edn2.S, edn3.S, egfl8.L, emid1.L, emid1.S, emilin1.L, emilin1.S, emilin2.L, emilin2.S, emilin3.L, emilin3.S, endou.L, endoul2.S, enox1.L, enox1.S, enpp1.L,
enpp2.L, enpp2.S, enpp3.L, entpd5.L, epdr1.L, epo.L, epo.S, ereg.L, ereg.S, erfe.L, esm1.L, esm1.S, f10.L, f12.L, f13a1.S, f2.L, f2.S, f5.L, f7.S, f9.L, f9.S, fam3a.L, fam3a.S, fam3b.L, fam3b.S,
fam3c.L, fam3c.S, fam3d.S, faslg.L, faslg.S, fbln1.L, fcn1.L, fcn1.S, fetub.L, fga.L, fga.S, fgb.L, fgb.S, fgf1.S, fgf2.L, fgf2.S, fgf4.L, fgf4.S, fgf6.L, fgf6.S, fgf8.L, fgf8.S, fgfbp1.L, fgfbp1.S, fgfbp2.L,
fgfbp2.S, fgfbp3.S, fgg.L, fgg.S, fgl1a.L, fgl1b.L, fibin.S, flrt1.L, flrt1.S, flrt3.L, flrt3.S, fn1.S, fndc4.L, frzb.L, frzb2.L, frzb2.S, fshb.L, fshb.S, fst.L, fstl1.L, fstl3.L, fstl3.S, furin.L, furin.S, gal.2.L,
galnt1.S, galnt2.S, gas6.L, gas6.S, gatd1.L, gc.S, gcg.L, gdf1.S, gdf10.L, gdf11.L, gdf15.L, gdf15.S, gdf5.L, gdf5.S, gdf6.L, gdf6.S, gdf7.L, gdf7.S, gdf9.L, gdf9.S, gdnf.S, ggh.2.L, ggh.L, gh2.S, ghrh.L,
gip.L, gip.S, gla.S, glb1l.L, gldn.L, glipr2.L, glipr2.S, gnrh2.L, gpc1.L, gpc1.S, gpha2.L, gphb5.L, gpx3.L, gpx3.S, grn.L, grp.L, grp.S, habp2.L, hamp2.L, hbegf.L, hbegf.S, hgf.L, hgf.S, hgfac.L, hgfac.S,
hhip.L, hhip.S, hhipl1.L, hhipl1l.L, hhipl2.S, hmgb2.L, hmgb2.S, hrg.L, hsd11b1l.2.L, hsd11b1l.2.S, hsd11b1l.L, hsph1.L, hsph1.S, htra1.L, htra1.S, htra3.L, htra3.S, htra4.L, hyal4.L, iappl.S, ibsp.L, ide.L, ide.S, ifi30.L, ifi30.S,
ifi35.L, ifn3.S, ifng.L, ifng.S, ifnl1.S, ifnl2.L, ifnl4.L, ifnl5.L, ifnl9.L, igf1.L, igf2.L, igfals.L, igfbp1.L, igfbp1.S, igfbp2.S, igfbp4.L, igfbp4.S, igfbp5.S, igfbpl1.L, igsf10.S, ihh.L, ihh.S, il10.L, il10.S, il11.S,
il15.S, il16.L, il17bl.S, il17c.L, il17c.S, il17d.S, il1b.S, il21.S, il26.L, il4i1.L, inha.L, inhba.L, inhba.S, inhbb.L, inhbb.S, inhbc.2.L, inhbc.L, inhbc.S, ins.L, ins.S, insl3.L, insl3.S, insl5.L, insl5.S, ism1.L,
ism2.L, itgbl1.L, itgbl1.S, itih2.L, itih2.S, itih5.L, itih5.S, kars1.L, kars1.S, kazald1.L, kazald1.S, kcp.L, kitlg.L, kitlg.S, klkb1.L, lama4.L, lama5.L, lcat.L, leap2.L, leap2.S, lefty1.L, lefty1.S, lep.L, lep.S, levi.2.L,
levi.L, lgals3.L, lgi1.L, lgi1.S, lgi2.S, lgi4.L, lhb.L, lif.L, lipc.S, lipg.S, lipi.L, lipi.S, lox.L, lox.S, loxl1.L, loxl1.S, loxl3.S, loxl4.L, lpl.S, lrp8.L, lrrc17.L, lrrc17.S, magainins.L, mamdc2.L, manf.L,
manf.S, masp1.S, masp2.L, masp2.S, matn1.L, matn2.L, matn2.S, matn3.L, matn3.S, matn4.L, matn4.S, mdfic.S, mdk.L, mdk.S, mep1a.L, metrnl.S, mgat4a.L, mgat4a.S, mgat5.L, MGC107876.L, MGC108147.L, MGC130869.L, MGC145330.L, MGC145330.S, MGC64513.L,
MGC64513.S, MGC89178.L, mgp.L, mgp.S, mia.L, mif.L, mig30.L, mig30.S, mmp13l.L, mmp19.L, mmp21.L, mmrn1.L, mmrn2.L, mmrn2.S, msmp.S, mst1.L, mst1.S, mstn.2.S, mstn.L, mstn.S, mxra5.L, mxra5.S, myoc.L, myoc.S, naga.L,
naga.S, nampt.L, nampt.S, naxe.L, nbl1.S, ndnf.S, ndnfl1.L, ndnfl1.S, ndnfl2.L, ndp.L, ndp.S, nell2.S, ngf.L, ngf.S, nicol1.S, nmb.S, nmi.L, nmi.S, nmu.L, nmu.S, nodal.L, nodal.S, nodal1.S, nodal3.2.L, nodal3.L,
nodal5.2.L, nodal5.L, nodal6.L, nodal6.S, nog.L, nog.S, nog2.L, nog2.S, nog4.L, nog4.S, notum.L, notum.S, npb.L, npc2.L, npc2.S, npnt.L, npnt.S, nppa.L, nppa.S, nppb.L, nppb.S, nppc.L, nppc.S, npy.L, npy.S,
nrg1.L, nrg4.L, nsun2.S, ntf3.L, ntf3.S, ntf4.L, ntn1.L, ntn1.S, ntn3.L, ntn3.S, ntn5.L, ntn5.S, nts.L, nts.S, nucb1.L, nucb1.S, nucb2.L, nucb2.S, nxph1.S, nxph3.L, nxph3.S, nxph4.S, odam.L, olfm1.L, olfm1.S,
olfm2.L, olfm2.S, olfm3.L, olfm3.S, olfm4.L, olfml1.L, olfml2a.L, olfml2a.S, olfml2b.L, olfml2b.S, olfml3.L, olfml3.S, ovch2.S, ovos5d.L, oxt.L, oxt.S, pcolce.L, pcolce.S, pcolce2.L, pcolce2.S, pcsk2.L, pcsk2.S, pcsk9.L, pcsk9.S, pdcd6ip.L,
pdgfa.L, pdgfa.S, pdgfc.L, pdgfc.S, pdgfd.S, pdgfrl.L, pdyn.L, pdyn.S, pdzd2.S, penk.L, penk.S, pgla.L, pgrmc1.L, pi15.L, pi15.S, pigr.L, pkdcc.2.L, pkdcc.2.S, pla2g12a.S, pla2g12b.L, pla2g12b.S, pla2g1b.L, pla2g1bl.L, pla2g2e.S, pla2g7.L,
plat.L, pltp.L, pltp.S, pm20d1.L, pnliprp1.S, pnliprp2.L, pnoc.L, pnoc.S, pomc.L, pomc.S, ppt1.L, ppt1.S, pradc1.L, prf1.L, prl.2.S, prl.L, prl.S, proc.S, prok1.L, prok2.S, pros1.L, pros1.S, proz.L, prrg1.L, prrg1.S,
prrg2.L, prrg2.S, prrg3.L, prss1.L, prss12.L, prss23.S, prss35.L, prss35.S, psap.L, psap.S, pthlh.L, pthlh.S, ptprz1.L, ptprz1.S, ptx3.L, ptx3.S, pxdn.L, pxdn.S, pyy.S, qpct.L, qpctl.L, qrfp.S, qsox1.L, r3hdml.L, rarres2.L,
rbp4.S, rbp4l.L, reg4.S, retn.2.L, rflb.L, rflb.S, rln3.L, rln3.S, rnaset2.L, rnpep.L, rnpep.S, rspo1.L, rspo1.S, rspo2.L, rspo3.L, scg2.L, scg2.S, scg3.L, scg3.S, scg5.L, scg5.S, scpep1.L, scube2.L, scube2.S, sdc1.L,
sdf2.L, sdf2.S, sdf2l1.L, sdf2l1.S, selenop1.L, sema3a.L, sema3a.S, sema3b.L, sema3b.S, sema3c.L, sema3c.S, sema3d.L, sema3d.S, sema3e.S, sema3f.L, sema3f.S, serpina3.L, serpina6.L, serpinb5.L, serpinb5.S, serpinc1.L, serpinc1.S, serpine1.L, serpine2.L, serpine2.S,
serpini1.L, serpini1.S, serpini2.L, sfrp1.L, sfrp1.S, sfrp2.L, sfrp2.S, sfrp5.L, sfrp5.S, sfrpx.L, sfrpx.S, sftpa1.L, sftpb.L, sftpc.L, sftpc.S, sgp.S, shbg.S, slit1.S, slit2.S, smpd1.L, smpd3.L, smpd3.S, smpd5l.S, smpdl3a.L, snca.L,
snca.S, sod3.S, sorl1.L, sostdc1.L, sostdc1.S, spink2.L, spink2.S, spx.L, srpx2.L, sspo.L, sst.L, sst.S, st3gal1.L, st3gal1.S, st3gal2.L, st3gal2.S, st3gal8.L, st3gal8.S, st6gal1.L, st6gal1.S, st8sia4.L, st8sia4.S, stc1.L, stc1.S, stc2.L,
stc2.S, svep1.L, sxph.L, szl.L, szl.S, tac1.L, tac1.S, tf.L, tf.S, tff3.2.S, tff3.5.L, tff3.7.S, tff3.8.L, tff3.8.S, tff3.S, tfpi2.L, tfpi2.S, tg.L, tgfa.L, tgfa.S, tgfb1.L, tgfb1.S, tgfb2.L, tgfb2.S, tgfbr3.L,
tgfbr3.S, thbd.S, thbs1.L, thbs1.S, thbs2.L, thbs2.S, thbs3.L, thbs3.S, thbs4.S, thdl18.S, them6.L, thpo.L, thpo.S, timp1.L, timp1.S, timp2.L, tinagl1.L, tinagl1.S, tll1.L, tll1.S, tll2.L, tmem98.L, tmem98.S, tmx1.L, tmx1.S,
tnfrsf11b.L, tnfrsf11b.S, tnfrsf6b.L, tnfrsf6b.S, tnfsf10.L, tnfsf10.S, tnfsf10l.L, tnfsf11.S, tnfsf13b.L, trh.L, trh.S, tshb.L, tshb.S, tub.L, tub.S, tulp3.L, twsg1.L, twsg1.S, twsg2.L, twsg2.S, ucn1.L, ucn3.L, ucn3.S, uts2.L, uts2.S,
uts2b.L, uts2b.S, vegfb.L, vegfc.L, vegfc.S, vegfd.L, vip.L, vip.S, vit.L, vit.S, vstm2l.L, vstm2l.S, vtn.L, vwa2.S, vwa7.L, vwc2.L, vwc2l.2.L, vwc2l.2.S, vwc2l.L, vwc2l.S, wfdc1.L, wfdc1.S, wfikkn2.L, wif1.L, wif1.S,
wnt1.L, wnt1.S, wnt10a.L, wnt10a.S, wnt10b.L, wnt10b.S, wnt16.L, wnt16.S, wnt2.L, wnt2b.L, wnt2b.S, wnt3.L, wnt3a.L, wnt4.S, wnt5a.L, wnt5a.S, wnt5b.L, wnt5b.S, wnt6.L, wnt6.S, wnt7a.S, wnt7b.L, wnt7b.S, wnt7c.L, wnt8a.S,
wnt8b.L, wnt8b.S, wnt9a.L, wnt9a.S, xa-1.L, XB22169518.L, XB5760648.L, XB5763442.S, XB5852574.L, XB5856184.L, XB5891636.L, XB5893022.L, XB987369.L, xt6l.L, xt6l.S, xylt2.L, ybx1.L, zp4.2.L, zpbp2.L

Genes annotated directly: located in, ISS; IEA (17):
ada2.L, ag1.L, agr2.L, agr2.S, arsk.L, cfd.L, colec11.L, cpq.L, fgf1.L, gdnf.L, metrnl.L, ndnf.L, nell2.L, ptn.L, ptn.S, rbp4.L, tsku.L

Genes annotated directly: located in, IEA; ISS (4):
- gnrh1.L (gonadotropin releasing hormone 1 L homeolog)
- igfbp2.L (insulin like growth factor binding protein 2 L homeolog)
- thbs4.L (thrombospondin 4 L homeolog)
- wnt3a.S (Wnt family member 3A S homeolog)

Further genes annotated to more specific terms (117):
- adamts1.L (ADAM metallopeptidase with thrombospondin type 1 motif 1 L homeolog)
- adamts1.S (ADAM metallopeptidase with thrombospondin type 1 motif 1 S homeolog)
- adamts15.L (ADAM metallopeptidase with thrombospondin type 1 motif 15 L homeolog)
- adamts15.S (ADAM metallopeptidase with thrombospondin type 1 motif 15 S homeolog)
- adamts5.L (ADAM metallopeptidase with thrombospondin type 1 motif 5 L homeolog)
- adamts5.S (ADAM metallopeptidase with thrombospondin type 1 motif 5 S homeolog)
- adamts8.L (ADAM metallopeptidase with thrombospondin type 1 motif 8 L homeolog)
- amelx.L (amelogenin X-linked L homeolog)
- amelx.S (amelogenin X-linked S homeolog)
- anxa1.2.L (annexin A1 gene 2 L homeolog)
- anxa1.2.S (annexin A1 gene 2 S homeolog)
- anxa1.3.S (annexin A1 gene 3 S homeolog)
- anxa1.L (annexin A1 gene 1 L homeolog)
- anxa1.S (annexin A1 gene 1 S homeolog)
- anxa2.L (annexin A2 L homeolog)
- anxa2.S (annexin A2 S homeolog)
- apov1.2.L (apovitellenin 1 gene 2 L homeolog)
- apov1.S (apovitellenin 1 gene 1 S homeolog)
- c1h22orf39.L (chromosome 1 C22orf39 homolog L homeolog)
- chadl.L (chondroadherin like L homeolog)
- col12a1.L (collagen, type XII, alpha 1 L homeolog)
- col18a1.L (collagen type XVIII alpha 1 L homeolog)
- col18a1.S (collagen type XVIII alpha 1 S homeolog)
- col4a1.L (collagen, type IV, alpha 1 L homeolog)
- col4a2.L (collagen, type IV, alpha 2 L homeolog)
- col4a2.S (collagen, type IV, alpha 2 S homeolog)
- col4a5.L (collagen, type IV, alpha 5 L homeolog)
- col4a5.S (collagen, type IV, alpha 5 S homeolog)
- col4a6.L (collagen, type IV, alpha 6 L homeolog)
- col4a6.S (collagen, type IV, alpha 6 S homeolog)
- col6a1.L (collagen, type VI, alpha 1 L homeolog)
- col6a1.S (collagen, type VI, alpha 1 S homeolog)
- col6a2.L (collagen, type VI, alpha 2 L homeolog)
- col6a2.S (collagen, type VI, alpha 2 S homeolog)
- efemp1.L
- efemp1.S
- efemp2.L
- egfl6.S (EGF-like-domain, multiple 6 S homeolog)
- eln1.L (tropoelastin 1 L homeolog)
- fbln5.S (fibulin 5 S homeolog)
- fbn1.L (fibrillin 1 L homeolog)
- fbn1.S (fibrillin 1 S homeolog)
- fbn2.L (fibrillin 2 (congenital contractural arachnodactyly) L homeolog)
- fbn3.L (fibrillin 3 L homeolog)
- fkbp1a.L (FKBP prolyl isomerase 1A L homeolog)
- frem1.L
- fzd4.S (frizzled class receptor 4 S homeolog)
- gpc3.L (glypican 3 L homeolog)
- gpc3.S (glypican 3 S homeolog)
- gpc4.L (glypican 4 L homeolog)
- gpc4.S (glypican 4 S homeolog)
- gpc5.L (glypican 5 L homeolog)
- gpc5.S (glypican 5 S homeolog)
- gpc6.S (glypican 6 S homeolog)
- has2.S (hyaluronan synthase 2 S homeolog)
- hspg2.L (heparan sulfate proteoglycan 2 L homeolog)
- lamb1.L (laminin subunit beta 1 L homeolog)
- lamb1.S (laminin subunit beta 1 S homeolog)
- lamb2.L (laminin subunit beta 2 L homeolog)
- lamb2.S (laminin subunit beta 2 S homeolog)
- lamb4.L (laminin subunit beta 4 L homeolog)
- lamc1.L (laminin subunit gamma 1 L homeolog)
- lamc1.S (laminin subunit gamma 1 S homeolog)
- lamc2.L (laminin subunit gamma 2 L homeolog)
- loxl2.S (lysyl oxidase like 2 S homeolog)
- ltbp1.L (latent transforming growth factor beta binding protein 1 L homeolog)
- ltbp1.S (latent transforming growth factor beta binding protein 1 S homeolog)
- ltbp4.L (latent transforming growth factor beta binding protein 4 L homeolog)
- mfap2.L (microfibril associated protein 2 L homeolog)
- mfap2.S (microfibril associated protein 2 S homeolog)
- mmp1.L (matrix metallopeptidase 1 L homeolog)
- mmp1.S (matrix metallopeptidase 1 S homeolog)
- mmp11.L (matrix metallopeptidase 11 L homeolog)
- mmp11.S (matrix metallopeptidase 11 S homeolog)
- mmp13.S (matrix metallopeptidase 13 S homeolog)
- mmp13l.S (matrix metallopeptidase 13 (collagenase 3) like S homeolog)
- mmp14.L (matrix metallopeptidase 14 L homeolog)
- mmp15.S (matrix metallopeptidase 15 S homeolog)
- mmp16.L (matrix metallopeptidase 16 L homeolog)
- mmp16.S (matrix metallopeptidase 16 S homeolog)
- mmp17.L (matrix metallopeptidase 17 L homeolog)
- mmp17.S (matrix metallopeptidase 17 S homeolog)
- mmp2.S (matrix metallopeptidase 2 S homeolog)
- mmp20.L (matrix metallopeptidase 20 L homeolog)
- mmp23b.L (matrix metallopeptidase 23B L homeolog)
- mmp23b.S (matrix metallopeptidase 23B S homeolog)
- mmp28.L (matrix metallopeptidase 28 L homeolog)
- mmp28.S (matrix metallopeptidase 28 S homeolog)
- mmp3.L (matrix metallopeptidase 3 L homeolog)
- mmp7.L (matrix metallopeptidase 7 L homeolog)
- mmp8.L (matrix metallopeptidase 8 L homeolog)
- mmp8.S (matrix metallopeptidase 8 S homeolog)
- mmp9.2.L (matrix metallopeptidase 9 gene 2 L homeolog)
- mmp9.2.S (matrix metallopeptidase 9 gene 2 S homeolog)
- mmp9.S (matrix metallopeptidase 9 gene 1 S homeolog)
- nid1.L (nidogen 1 L homeolog)
- nid1.S (nidogen 1 S homeolog)
- nid2.L (nidogen 2 L homeolog)
- nid2.S (nidogen 2 S homeolog)
- phospho1.L (phosphatase, orphan 1 L homeolog)
- phospho1.S (phosphatase, orphan 1 S homeolog)
- rbmx.S (RNA binding motif protein X-linked S homeolog)
- rbp3.L (retinol binding protein 3 L homeolog)
- sparc.L (secreted protein, acidic, cysteine-rich (osteonectin) L homeolog)
- sparc.S (secreted protein, acidic, cysteine-rich (osteonectin) S homeolog)
- spon1.L
- spon1.S
- spon2.L
- spon2.S
- vcan.L (versican L homeolog)
- vwa1.L (von Willebrand factor A domain containing 1 L homeolog)
- vwa1.S (von Willebrand factor A domain containing 1 S homeolog)
- XB5969698.L (provisional ortholog of laminin subunit beta 4 L homeolog)
- XB5969698.S (provisional ortholog of laminin subunit beta 4 S homeolog)
- zp2.L (zzona pellucida glycoprotein 2 L homeolog)
- zp4.L (zona pellucida glycoprotein 4 L homeolog)
- zp4.S (zona pellucida glycoprotein 4 S homeolog)

GO term: extracellular region
The space external to the outermost structure of a cell. For cells without external protective or external encapsulating structures this refers to space outside of the plasma membrane. This term covers the host cell environment outside an intracellular parasite.
Identifier: GO:0005576
Synonyms: extracellular
Parent terms: is a cellular anatomical structure
Child terms with annotated genes: external encapsulating structure (129); synaptic cleft (1); extracellular organelle (11); extraorganismal space (1); extracellular protein-containing complex (15)
